# Sarcoplasmic Reticulum

Organism: Homo sapiens
Source: miEAA, miRWalk Organs mature

microRNAs (1):
hsa-miR-1-3p
